Transcription factor: ZBTB38 (zinc finger and BTB domain containing 38)
Species: Homo sapiens
Database: ChEA3 tissue library, breast
Content: genes co-expressed with the factor in samples of this tissue

Co-expressed genes (300):
ZC3H12C, SGMS2, CRYBG3, EHBP1, PTPN14, SH3GLB1, FNDC3B, CAPN2, BBX, GNG12, FBXO38, AFF4, FAT4, MAP4K4, EPG5, CHM, MET, ACSL4, THBS1, TEAD1, RASAL2, TGFBR2, SKIC3, EMP1, ZMAT3,
SEPTIN10, CFAP97, AHNAK, SPRED1, CEP170, DOCK5, PALM2AKAP2, CRIM1, CCDC50, CLIP4, TRIO, PARP4, PKN2, FNDC3A, FRMD6, ITGB1, MICAL2, ATL3, CLIC4, DCBLD2, CLDND1, REEP3, PHLDB2, OTUD4, SPART,
HYCC1, FCHO2, OSBPL3, YAP1, PLEKHA2, CDC42EP3, KCTD9, NR3C1, CAV1, GNPDA2, B3GNT5, AHR, DSG2, PIKFYVE, PBRM1, BBS7, CDCP1, ROS1, PTPRM, SMAD5, RNF145, SLC36A4, ARHGAP42, RAB3GAP2, DPYD,
CLCN3, IQGAP1, PRKAG2, TASOR, RASA1, ATP11B, MTMR2, CTTNBP2NL, AIDA, CDK14, USP24, PIK3C3, MKLN1, MYO1E, CAST, SLMAP, AFF1, EVC, ANXA1, UBLCP1, STARD13, SMC5, EVI5, ABL2, CAB39,
AXL, VGLL3, PGM1, DSE, SGCB, GBE1, NIPAL3, DOCK9, RECQL, FAM114A1, MSN, PDE4D, ACTR3, BIRC2, LMO7, TBC1D23, YOD1, ADAM10, RBFOX2, NEK7, ATF6, HEG1, CUL5, TRAPPC11, OSBPL8,
TMEM245, ESYT2, AKT3, AHNAK2, KLF12, CYP2U1, JRKL, MOCOS, APPL1, DST, SMARCAD1, PIBF1, ZFYVE9, ARHGAP21, BIVM-ERCC5, OSMR, SAMD8, ADAM9, RB1, KLHL2, TBC1D19, ZFP91, CALU, SEPTIN11, ABCA1,
ZNF644, BNIP2, SOCS6, CSGALNACT1, LTN1, RCN1, DNER, INPP1, PXK, WASHC4, ZDHHC2, HIF1A, SACS, UBA3, TRIP12, EOGT, PPP4R1, PDGFC, TMX3, FER, FBXO30, STXBP5, ELL2, NECTIN3, RP11-49I11.3,
CMKLR2, SLC5A3, SLK, PINK1, LY75-CD302, CPNE8, VPS4B, TIPARP, LMAN1, RAB3GAP1, HSD17B12, C5orf24, NUP98, FAS, ANTXR2, WDFY1, LUZP1, SLC43A3, SLC71A1, HERC4, NCOA7, FLNB, CDC50A, RASA2, RBMS2,
PTGES, NAMPT, TRPC1, JAZF1, ERCC6, PPP2R3A, TNFRSF10B, BACH1, ZSCAN23, TGM2, PAFAH1B1, SRGAP2D, OPTN, EXT1, CDC42BPA, ARF4, TRAPPC8, EIF2AK4, MACF1, AC013461.1, FAM3C, GBP3, RTTN, RGS20, FMNL2,
EPHA2, F3, TNFRSF10D, RPS6KC1, MAP3K5, NAV2, ELK3, RTN4, CARD6, TMED5, NT5E, RBM7, ITPRIP, ADSS2, DPY19L1, TNPO1, TK2, SPTBN1, USO1, AC090094.1, MCFD2, ATP10D, POLK, ECPAS, RIN2,
NEMP2, UBE3C, TCF12, G3BP1, UHMK1, ADAMTS12, UBR2, HEATR1, TUT7, DIAPH3, ETS1, PPTC7, CPEB4, HIVEP2, LBR, MAP1B, FAM135A, KDSR, RAP1GDS1, PAFAH1B2, EXTL2, ASCC3, DIS3, ZNF655, LIMCH1,
VPS13C, ABLIM3, BLTP1, SEC24A, RAP2A, AHCTF1, ADGRA3, ANLN, ARHGAP5, USP25, FHOD3, UTP25, BRWD3, NCEH1, SAMD4A, IPO7, ADAM17, OGFRL1, RICTOR, CYLD, PIK3CA, ETV1, SLC38A2, REXO2, SLC17A5
